# Human papillomavirus 98 E1 protein (gene: E1)

Organism: Homo sapiens
Source: Enrichr library Virus-Host PPI P-HIPSTer 2020
Set type: human proteins that interact, or are predicted to interact, with a virus or viral protein
Resource: http://phipster.org/

Genes (26):
- SRC (SRC proto-oncogene, non-receptor tyrosine kinase)
- STAT3 (signal transducer and activator of transcription 3)
- TERF1 (telomeric repeat binding factor 1)
- YWHAG (tyrosine 3-monooxygenase/tryptophan 5-monooxygenase activation protein gamma)
- FN1 (fibronectin 1)
- ATM (ATM serine/threonine kinase)
- VCAM1 (vascular cell adhesion molecule 1)
- YWHAE (tyrosine 3-monooxygenase/tryptophan 5-monooxygenase activation protein epsilon)
- SFN (stratifin)
- TP53 (tumor protein p53)
- YWHAQ (tyrosine 3-monooxygenase/tryptophan 5-monooxygenase activation protein theta)
- TK1 (thymidine kinase 1)
- TRIM28 (tripartite motif containing 28)
- YWHAB (tyrosine 3-monooxygenase/tryptophan 5-monooxygenase activation protein beta)
- TAP2 (transporter 2, ATP binding cassette subfamily B member)
- YWHAZ (tyrosine 3-monooxygenase/tryptophan 5-monooxygenase activation protein zeta)
- MDM2 (MDM2 proto-oncogene)
- YWHAH (tyrosine 3-monooxygenase/tryptophan 5-monooxygenase activation protein eta)
- ELAVL1 (ELAV like RNA binding protein 1)
- GRB2 (growth factor receptor bound protein 2)
- STAT1 (signal transducer and activator of transcription 1)
- TERF2 (telomeric repeat binding factor 2)
- VCP (valosin containing protein)
- BRCA1 (BRCA1 DNA repair associated)
- NPM1 (nucleophosmin 1)
- APP (amyloid beta precursor protein)
